positive regulation of epithelial cell proliferation
Mus musculus, miEAA, miRPathDB GO Biological process mature

microRNAs (7):
- mmu-miR-135a-5p
- mmu-miR-135b-5p
- mmu-miR-23b-3p
- mmu-miR-27a-5p
- mmu-miR-503-5p
- mmu-miR-532-5p
- mmu-miR-582-5p
